GO term: negative regulation of telomeric D-loop disassembly
Species: Sus scrofa
Database: Gene Ontology annotations
Description: Any process that stops, prevents or reduces the frequency, rate or extent of telomeric D-loop disassembly.
Identifier: GO:1905839
Synonyms: down regulation of telomeric D-loop disassembly; down-regulation of telomeric D-loop disassembly; downregulation of telomeric D-loop disassembly
Parent terms: is a negative regulation of telomeric loop disassembly; is a regulation of telomeric D-loop disassembly
Regulates: negatively regulates telomeric D-loop disassembly
Aspect: biological process
Evidence codes: IBA biological aspect of ancestor; IEA electronic annotation

Genes annotated directly (2):
- TERF1 (telomeric repeat binding factor 1): involved in, IBA; IEA
- TERF2 (telomeric repeat binding factor 2): involved in, IBA; IEA
